Organism: Homo sapiens
Source: Harmonizome dataset GO Cellular Component Annotations 2023
Set type: cellular component
Association: gene-cellular component associations from curated gene annotations
Measurement: association by literature curation

Genes (160):
ACAA1, ADAM10, ADAM8, ADGRG3, AGPAT2, ALDH3B1, ANO6, ANXA11, ANXA3, AOC1, AP1M1, ARG1, ARMC8, ATP11A, ATP6V1D, ATP8A1, ATP8B4, B2M, BPI, BST1, C3AR1, CAMP, CANT1, CD177, CD33,
CD36, CD47, CD53, CD59, CD93, CDC50A, CEACAM1, CEACAM3, CEACAM8, CEP290, CFP, CHI3L1, CHIT1, CHRNB4, CKAP4, CLCN3, CLEC12A, CLEC4D, CLEC5A, CLU, CMTM6, CNN2, CRACR2A, CRISP3, CTSD,
CTSZ, CXCL1, CYBA, CYBB, CYFIP1, DEFA4, DEGS1, DGAT1, DNAJC5, DNASE1L1, DOCK2, ELANE, ERP44, FCAR, FOLR3, FPR2, FRK, GGH, GHDC, GPR84, GSDMD, HGSNAT, HMOX2, HP, HPSE,
HVCN1, ILF2, ITGAL, ITGAM, ITGAV, ITGB2, JUP, KCNAB2, KPNB1, LAIR1, LAMTOR1, LAMTOR2, LAMTOR3, LCN2, LILRA3, LRG1, LRRC7, LTF, LYZ, MCEMP1, MLEC, MMP24, MMP8, MOSPD2, MS4A3,
NEU1, NFKB1, NIT2, OLFM4, OLR1, ORM1, ORM2, ORMDL3, OSCAR, P2RX1, PDXK, PGLYRP1, PGRMC1, PITX3, PLAU, PLAUR, PLD1, PRG3, PTPN6, PTPRB, PTPRJ, QPCT, QSOX1, RAB27A, RAB37,
RAB44, RAP1A, RAP2B, RETN, SCAMP1, SLC15A4, SLC27A2, SLC2A3, SLC2A5, SLC44A2, SLCO4C1, SLPI, SNAP23, SNAP25, SPTAN1, STK10, STOM, STX3, STX4, STXBP2, STXBP3, TARM1, TCN1, TIMP2, TMBIM1,
TMC6, TMEM63A, TNFRSF1B, TOLLIP, TOM1, TSPAN14, UBR4, VAMP1, VAMP8, VCL

Gene set: specific granule
Granule with a membranous, tubular internal structure, found primarily in mature neutrophil cells. Most are released into the extracellular fluid. Specific granules contain lactoferrin, lysozyme, vitamin B12 binding protein and elastase. (Gene Ontology, GO_0042581)
Link: http://amigo.geneontology.org/amigo/term/GO:0042581
